# Amsacrine

Organism: Homo sapiens
Source: Harmonizome dataset CTD Gene-Chemical Interactions
Set type: chemical
Association: gene-chemical associations by manual literature curation
Measurement: association by literature curation

Genes (15):
- ALB (albumin)
- BAX (BCL2 associated X, apoptosis regulator)
- BCL2 (BCL2 apoptosis regulator)
- CCNA2 (cyclin A2)
- CCNB1 (cyclin B1)
- CCNE1 (cyclin E1)
- EGF (epidermal growth factor)
- KCNH2 (potassium voltage-gated channel subfamily H member 2)
- MAPK12 (mitogen-activated protein kinase 12)
- NUCLEOLIN (nucleolin multifunctional protein)
- RAD51 (RAD51 recombinase)
- TOP2A (DNA topoisomerase II alpha)
- TOP2B (DNA topoisomerase II beta)
- TP53 (tumor protein p53)
- WRN (WRN RecQ like helicase)

Link: http://ctdbase.org/detail.go?type=chem&acc=D000677
